Organism: Escherichia coli K-12
Source: Gene Ontology annotations
Aspect: molecular function
Evidence codes: IBA biological aspect of ancestor; IDA direct assay; IEA electronic annotation; IMP mutant phenotype

Genes annotated directly (2):
- cpdB: enables, IMP PMID:6251162; IEA
- umpG: enables, IDA PMID:15489502; IEA; IBA

GO term: 3'-nucleotidase activity
Catalysis of the reaction: a 3'-ribonucleotide + H2O = a ribonucleoside + phosphate.
Identifier: GO:0008254
Synonyms: 3' nucleotidase activity
Parent terms: is a nucleotidase activity
